Organism: Canis lupus familiaris
Source: Gene Ontology annotations
Aspect: biological process
Evidence codes: IBA biological aspect of ancestor

Genes annotated directly (2):
- A0A8I3MSK5: involved in, IBA
- ITPA (inosine triphosphatase): involved in, IBA

Further genes annotated to more specific terms (2):
- NUDT15 (nudix hydrolase 15)
- SAMHD1 (SAM and HD domain containing deoxynucleoside triphosphate triphosphohydrolase 1)

GO term: purine nucleoside triphosphate catabolic process
The chemical reactions and pathways resulting in the breakdown of purine nucleoside triphosphate, a compound consisting of a purine base linked to a ribose or deoxyribose sugar esterified with triphosphate on the sugar.
Identifier: GO:0009146
Synonyms: purine nucleoside triphosphate breakdown; purine nucleoside triphosphate catabolism; purine nucleoside triphosphate degradation
Parent terms: is a purine nucleoside triphosphate metabolic process; is a nucleoside phosphate catabolic process
Child terms with annotated genes: purine deoxyribonucleoside triphosphate catabolic process (2)
